interleukin-6 receptor binding
Macaca mulatta, Gene Ontology annotations

Binding to an interleukin-6 receptor.

Identifier: GO:0005138
Parent terms: is a cytokine receptor binding; is a growth factor receptor binding
Aspect: molecular function
Evidence codes: IEA electronic annotation

Genes annotated directly (2):
- IL6R (interleukin 6 receptor): contributes to, IEA
- IL6ST (interleukin 6 cytokine family signal transducer): contributes to, IEA

Genes annotated directly: enables, IEA (4):
- ADAM17 (ADAM metallopeptidase domain 17)
- PYCARD (PYD and CARD domain containing)
- IL6 (interleukin 6)
- ERAP1 (endoplasmic reticulum aminopeptidase 1)
